absence epilepsy
Drosophila melanogaster, Alliance of Genome Resources disease annotations

An electroclinical syndrome characterized by the occurrence of generalized onset seizures that cause lapses in awareness, begin and end abruptly, typically last only a few seconds and are associated with abnormal spike-wave discharges as seen by electroencephalogram.

Identifier: DOID:0070309
Synonyms: absence epilepsies; absence seizure; Absence Seizure Disorder; Absence Seizure Disorders; absence seizures; GENERALIZED NON-MOTOR (ABSENCE) SEIZURE
Parent terms: is a electroclinical syndrome
Child terms with annotated genes: childhood electroclinical syndrome (19); adolescence-adult electroclinical syndrome (17)
Evidence codes: IEA electronic annotation

Associated genes (5):
- 14-3-3zeta (14-3-3zeta): marker via orthology, IEA based on Ywhaz (Rno)
- cac (cacophony): implicated via orthology, IEA based on cacna1aa (Dre)
- Dop2R (Dopamine 2-like receptor): marker via orthology, IEA based on Drd3 (Rno)
- NPFR (Neuropeptide F receptor): implicated via orthology, IEA based on Npy1r (Rno)
- Nmdar2 (NMDA receptor 2): implicated via orthology, IEA based on Grin2b (Rno)

Further genes annotated to more specific terms (33):
gw, CG11155, Lcch3, GluRIIE, CG1317, D12, Glut1, CG8916, clumsy, GluRIID, DNAlig1, CG34384, Sh, Ca-alpha1T, fs(1)h, PKD, CG6565, Grd, stg1, ave, PDZ-GEF, sky, tbrd-1, Gdh, Cont,
ClC-a, 5-HT7, Irk3, Grik, Ih, GluRIIB, KaiR1D, CG42366
